autosomal recessive nonsyndromic deafness 84B
Rattus norvegicus, Alliance of Genome Resources disease annotations

An autosomal recessive nonsyndromic deafness that has material basis in mutation in the OTOGL gene on chromosome 12q21.

Identifier: DOID:0110530
Synonyms: autosomal recessive deafness 84B; AUTOSOMAL RECESSIVE NONSYNDROMIC HEARING LOSS 84B; DFNB84B; OTOGL-related condition; OTOGL-RELATED DISORDERS
Parent terms: is a autosomal recessive nonsyndromic deafness
Evidence codes: IEA electronic annotation

Associated genes (1):
- Otogl (otogelin-like): implicated via orthology, IEA based on OTOGL (Hsa)
